Relations of Homo sapiens MYH3 in MSigDB transcription factor motif sets, through Pathway Commons

MYH3 has its expression controlled by CEBPB; MEF2A; MYOD1; NF1; REPIN1; STAT5A; TCF12; TFAP4.